Cryptosporidium parvum: curated Gene Ontology annotations
Source: UniProt-GOA
Evidence codes: EXP inferred from experiment; IPI physical interaction; ISS sequence or structural similarity

ATP hydrolysis activity (molecular function, GO:0016887)
- P26183 (Actin): enables, ISS

GTPase activity (molecular function, GO:0003924)
- Q23716 (Elongation factor 2): enables, ISS

IMP dehydrogenase activity (molecular function, GO:0003938)
- 56k.02 (Inosine-5'-monophosphate dehydrogenase): enables, EXP PMID:15269207

identical protein binding (molecular function, GO:0042802)
- cgd6_3790 (Glyceraldehyde-3-phosphate dehydrogenase): enables, IPI with UniProtKB:Q7YYQ9 PMID:19243605

oxidoreductase activity (molecular function, GO:0016491)
- PFOR (Pyruvate dehydrogenase [NADP(+)]): enables, ISS PMID:11319255

ribonucleoside-diphosphate reductase activity, thioredoxin disulfide as acceptor (molecular function, GO:0004748)
- RNR1 (Ribonucleoside-diphosphate reductase large chain): enables, ISS

cytoplasm (cellular component, GO:0005737)
- Q23716: located in, ISS
- 56k.02: located in, ISS

mitochondrion (cellular component, GO:0005739)
- PFOR: located in, ISS PMID:11319255

adhesion of symbiont to host cell surface via host membrane carbohydrate (biological process, GO:0141024)
- Q6W743 (Gal/GalNAc binding lectin): involved in, EXP PMID:17905738

cellular respiration (biological process, GO:0045333)
- PFOR: involved in, ISS PMID:11319255

deoxyribonucleotide biosynthetic process (biological process, GO:0009263)
- RNR1: involved in, ISS
